Organism: Homo sapiens
Source: miEAA, miRWalk Diseases mature

microRNAs (1):
- hsa-miR-137-3p

microRNA set: Dihydropyrimidine Dehydrogenase Deficiency
